Stromal Cells
Homo sapiens, Enrichr library PanglaoDB Augmented 2021

Set type: marker genes of a cell type
Resource: https://panglaodb.se/

Genes (124):
SULF1, TLR1, FSTL1, COL4A1, BGN, COL6A3, AEBP1, CALB2, SSC5D, TLR3, ADAMTS2, HTRA3, SERPING1, HTRA1, THBS2, TIMP3, MXRA5, MYL9, TLR4, ICAM1, LTBP2, COL15A1, CYBRD1, MADCAM1, PDGFRB,
OLFML3, MMRN2, ANGPTL2, EFEMP2, ITGAV, PDGFRA, LAMA4, LDB2, DCN, FIBIN, ADAMTSL1, ADAM33, POSTN, CXCL12, PRRX1, ICAM3, COL5A1, ITGA4, FMOD, BMP4, CD248, MMP14, CCDC80, VCAM1, CFH,
ELN, ROBO4, FAP, COL4A2, DPT, C1R, ACVRL1, C1QTNF5, MRGPRF, DAB2, KIT, DDR2, WNT2, THY1, PAMR1, TEK, SGCD, COL6A2, FBLN5, AQP1, MMP1, COL14A1, B4GALNT1, DES, CDH11,
ABI3BP, COL5A2, BMP5, ADGRL4, NNMT, SNED1, LUM, COL3A1, LRRC32, DKK3, LMOD1, LAMA2, PCDH18, COL6A1, MMP9, IGFBP7, FBLN2, PODN, ADAMTS5, MFAP4, TAGLN, C1S, MEDAG, TNS1, LAMC2,
ACTA2, EDNRA, MMP2, ISLR, SOD3, SPARC, PECAM1, CLEC14A, TNC, COL1A2, COL1A1, COL16A1, MME, SVEP1, FBN1, RHOJ, FNDC1, EMILIN1, SRPX2, OLFML2B, ADGRA2, TLR2, GDF10, COL5A3
